GOMF_NADH_PYROPHOSPHATASE_ACTIVITY
Mus musculus, MSigDB 2026.2.Mm, GO molecular function

NADH pyrophosphatase activity

Exact source: GO:0035529

Members (6):
- Flad1 (flavin adenine dinucleotide synthetase 1)
- Nudt12 (nudix hydrolase 12)
- Nudt13 (nudix hydrolase 13)
- Nudt17 (nudix hydrolase 17)
- Nudt6 (nudix hydrolase 6)
- Selenoo (selenoprotein O)
